Organism: Drosophila melanogaster
Source: FlyBase phenotype annotations (phenotypic class, or the anatomical structure affected)

Genes whose perturbation gives this phenotype (15):
- Delta (delta): Delta<RevF10> (ectopic, germline clone) PMID:10545245; Delta<9P> (somatic clone) PMID:19782677; Delta<M2> (ectopic, germline clone) PMID:10545245; 3 more
- spdo (sanpodo): spdo<G104> PMID:19906847; spdo<G104> PMID:9550718
- sli (slit): sli<2> PMID:10226006
- jing (jing): jing<3> PMID:12015288
- Sos (Son of sevenless): Sos<e49> PMID:12453459
- Fas2 (Fasciclin 2): Fas2<e76> (embryonic stage) PMID:1913818; Fas2<EB112> PMID:7946345; Fas2<EB112> (embryonic stage) PMID:1913818; 1 more
- N (Notch): N<55e11> (somatic clone) PMID:19782677; N<UAS.cBa> PMID:19906847; N<XK11> (ectopic, germline clone) PMID:10545245; 1 more
- numb (numb): numb<2> (ectopic) PMID:19906847; numb<2> PMID:9550718; numb<hs.PU> PMID:8582263; 4 more
- Su(H) (Suppressor of Hairless): Su(H)<8> (ectopic, germline clone) PMID:10545245
- arm (armadillo): arm<4> PMID:9635189
- fand (fandango): fand<05488> PMID:9636088
- robo1 (roundabout 1): robo1<1> PMID:10751187; robo1<1> PMID:12453459; robo1<1> PMID:16341212
- vnd (ventral nervous system defective): vnd<D38> PMID:9832512
- CadN (Cadherin-N): CadN<M19> PMID:9247265
- mam (mastermind): mam<10> PMID:9550718; mam<3.177> PMID:9917364

Phenotype: vMP2 neuron
Primary neuron that differentiates from neuroblast MP2 and projects anteriorly (Thomas et al., 1984). In the embryo it extends across segment boundaries and pioneers the vMP2 tract (Thomas et al., 1984; Schmid et al., 1999).
Identifier: FBbt:00001603
Parent terms: is a ectodermal derivative; is a primary neuron; is a CNS neuron
